Compounds and their targets, Probes & Drugs
Organism: Homo sapiens

X14: CD274 (biochemical pActivity 7.8); PDCD1 (biochemical pActivity 7.8)
CAY10774: CD274 (biochemical pActivity 7.82; cellular pActivity 5.18); PDCD1 (biochemical pActivity 7.82; cellular pActivity 5.18)
PD-1/PD-L1-IN-13: CD274 (biochemical pActivity 7.99; cellular pActivity 5.5); PDCD1 (biochemical pActivity 7.99; cellular pActivity 5.5)
PD-1/PD-L1-IN 3 (TFA): CD274 (biochemical pActivity 8.05; cellular pActivity 7.22); PDCD1 (biochemical pActivity 8.05; cellular pActivity 7.22)
PD-1/PD-L1-IN-33: CD274 (biochemical pActivity 8.2); PDCD1 (biochemical pActivity 8.2)
BMS-37: CD274 (biochemical pActivity 8.22); PDCD1 (biochemical pActivity 8.22)
BMS-1001: CD274 (biochemical pActivity 8.28)
Benzyl phenyl ether derivative 2: CD274 (biochemical pActivity 8.28); PDCD1 (biochemical pActivity 8.28)
INCB-086550: CD274 (biochemical pActivity 8.38); PDCD1 (biochemical pActivity 8.38)
PD-L1-IN-3: CD274 (biochemical pActivity 8.3; cellular pActivity 5.57); PDCD1 (biochemical pActivity 8.3; cellular pActivity 5.57)
PD-1/PD-L1-IN-9: CD274 (biochemical pActivity 8.42); PDCD1 (biochemical pActivity 8.42)
LH1307: CD274 (biochemical pActivity 8.52; cellular pActivity 7.1); PDCD1 (biochemical pActivity 8.52; cellular pActivity 7.1)
PD175010: CD274 (biochemical pActivity 8.62); PDCD1 (biochemical pActivity 8.62)
BMS-1001: CD274 (biochemical pActivity 8.64; cellular pActivity 8.65); PDCD1 (biochemical pActivity 8.64; cellular pActivity 8.65)
BMS-1166: CD274 (biochemical pActivity 8.85; cellular pActivity 8.52); PDCD1 (biochemical pActivity 8.85; cellular pActivity 8.52); REP (biochemical pActivity 7.96)
PMID30107136-Compound-Example8: CD274 (biochemical pActivity 9.3); PDCD1 (biochemical pActivity 9.3)
ARB-272572: CD274 (biochemical pActivity 9.4; cellular pActivity 7.8); PDCD1 (biochemical pActivity 9.4; cellular pActivity 7.8)
evixapodlin: CD274 (biochemical pActivity 9.67; cellular pActivity 6.91); PDCD1 (biochemical pActivity 9.67; cellular pActivity 6.91)
BMS-986189: CD274 (cellular pActivity 9.57); PDCD1 (cellular pActivity 9.57)
RELTECIMOD: CD28 (antagonist)
Actinium: CD33 (inhibitor)
Sulfosuccinimidyl oleate: CD36 (biochemical pActivity 5.4)
peptide 1 [PMID: 31774287]: CD36 (biochemical pActivity 5.92)
Peonidin (chloride): CD38 (biochemical pActivity 4.68)
Malvidin (chloride): CD38 (biochemical pActivity 4.77); DPP4 (biochemical pActivity 5.85); MAOA (cellular pActivity 4.66)
PELARGONIDIN CHLORIDE: CD38 (biochemical pActivity 4.79); GLO1 (biochemical pActivity 4.79); OR51E2 (cellular pActivity 9.38)
KUROMANIN: CD38 (biochemical pActivity 5.2); DPP4 (biochemical pActivity 6.38)
LUTEOLINIDIN: CD38 (biochemical pActivity 5.22)
PD085761: CD38 (biochemical pActivity 6.82); KCNH2 (biochemical pActivity 6.3)
RBN013209: CD38 (biochemical pActivity 7.26)
CD38 inhibitor 2: CD38 (biochemical pActivity 7.26)
PD214071: CD38 (biochemical pActivity 7.96)
CD38 inhibitor 1: CD38 (biochemical pActivity 8.83; cellular pActivity 8.72)
MK-0159: CD38 (inhibitor; biochemical pActivity 7.66)
PD193565: CD38 (inhibitor; covalent)
PD193924: CD38 (inhibitor; covalent)
PD194390: CD38 (inhibitor; covalent)
PD194600: CD38 (inhibitor; covalent)
PD194603: CD38 (inhibitor; covalent)
PD194605: CD38 (inhibitor; covalent)
